Organism: Xenopus tropicalis
Source: Gene Ontology annotations
Aspect: molecular function
Evidence codes: IBA biological aspect of ancestor

Genes annotated directly (3):
- slit1 (slit guidance ligand 1): enables, IBA
- slit2 (slit guidance ligand 2): enables, IBA
- slit3 (slit guidance ligand 3): enables, IBA

GO term: Roundabout binding
Binding to Roundabout (ROBO) receptor, a transmembrane receptor.
Identifier: GO:0048495
Parent terms: is a signaling receptor binding
